positive regulation of trichoblast fate specification
Arabidopsis thaliana, Gene Ontology annotations

Any process that induces or promotes trichoblast fate specification.

Identifier: GO:0010063
Synonyms: up regulation of trichoblast fate; up-regulation of trichoblast fate; upregulation of trichoblast fate
Parent terms: is a regulation of trichoblast fate specification; is a positive regulation of cell fate specification; is a positive regulation of plant epidermal cell differentiation
Regulates: positively regulates trichoblast fate specification
Aspect: biological process
Evidence codes: IMP mutant phenotype

Genes annotated directly (2):
- CPC (Homeodomain-like superfamily protein): acts upstream of or within, IMP PMID:11326047
- SUB (Leucine-rich repeat protein kinase family protein): acts upstream of or within, IMP PMID:15618487
